Organism: Homo sapiens
Source: Harmonizome
Biomolecular interactions between metabolites and proteins, such as processing enzymes, curated from literature

6-(N-Acetyl-alpha-D-glucosaminyl)-1-phosphatidyl-1D-myo-inositol: PIGA
  The alpha-anomer of 6-(N-acetyl-D-glucosaminyl)-1-phosphatidyl-1D-myo-inositol. (Chemical Entities of Biological Interest Ontology, CHEBI_12194)
Uridine 2',3'-cyclic phosphate: CNP
Phosphoribosyl-ATP: PRPS1, PRPS2
5-alpha-Cholesta-7,24-dien-3-beta-ol: DHCR24
  A 3beta-sterol that has formula C27H44O. (Chemical Entities of Biological Interest Ontology, CHEBI_16290)
N1-Methyl-4-pyridone-3-carboxamide: AOX1
D-Gal alpha 1->6D-Gal alpha 1->6D-Glucose: GLA
Heme A: COX15
3-trans,5-cis-Octadienoyl-CoA: ECH1, ECI1
Cholesterol sulfate: STS, SULT2B1
  A steroid sulfate that has formula C27H46O4S. (Chemical Entities of Biological Interest Ontology, CHEBI_41321)
N1-Methyl-2-pyridone-5-carboxamide: AOX1
5-Methylthioribose 1-phosphate: MRI1, MTAP
4-alpha-Methyl-5-alpha-cholest-7-en-3-beta-ol: HSD17B7
  A 3beta-hydroxy steroid that has formula C28H48O. (Chemical Entities of Biological Interest Ontology, CHEBI_18378)
Dimethyl selenide: INMT
  An organoselenium compound of two methyl groups covalently bound to a selenium. (Chemical Entities of Biological Interest Ontology, CHEBI_4610)
CL(20:4(8Z,11Z,14Z,17Z)/20:3(8Z,11Z,14Z)/18:2(9Z,12Z)/18:2(9Z,12Z)): APOH, CRLS1, LCLAT1
trans-Tetra-dec-2-enoic acid: FASN
Inositol 1,3,4,5,6-pentakisphosphate: IPMK, IPPK, ITPK1, SHPK
Guanosine 3',5'-bis(diphosphate): HDDC3, PRUNE1
  A guanosine bisphosphate having diphosphate groups at both the 3' and 5'-positions. (Chemical Entities of Biological Interest Ontology, CHEBI_17633)
(S)-2-amino-6-oxohexanoate: AASS, ALDH7A1, PHYKPL
trans-3-Chloroallyl aldehyde: ADH5, ALDH1B1, ALDH2, ALDH3A2
Gamma-Linolenic acid: ACOT1, ACOT2, ACOT4, ACOT7, ACOT8, BAAT
  A C18, omega-6 acid fatty acid comprising a linolenic acid having cis- double bonds at positions 6, 9 and 12. (Chemical Entities of Biological Interest Ontology, CHEBI_28661)
CL(18:2(9Z,12Z)/18:2(9Z,12Z)/18:2(9Z,12Z)/16:0): APOH, CRLS1, LCLAT1
3 alpha,7 alpha,24-Trihydroxy-5beta-cholestanoyl-CoA: HSD17B4
cis-3-Chloroallyl aldehyde: ADH5, ALDH1B1, ALDH2, ALDH3A2
  An organochlorine compound that has formula C3H3ClO. (Chemical Entities of Biological Interest Ontology, CHEBI_80465)
5-(methylthio)-2,3-Dioxopentyl phosphate: APIP, ENOPH1
Dolichyl b-D-glucosyl phosphate: ALG10, ALG10B, ALG5, ALG6, ALG8
CL(18:1(11Z)/18:1(11Z)/18:1(11Z)/18:1(11Z)): APOH, CRLS1, LCLAT1
L-2-Amino-3-oxobutanoic acid: ALAS1, GCAT
  A 2-amino-3-oxobutanoic acid that has formula C4H7NO3. (Chemical Entities of Biological Interest Ontology, CHEBI_40673)
Undecaprenyl diphosphate: DHDDS, NUS1
  A polyprenol diphosphate compound having eleven prenyl units with undefined stereochemistry about the double bonds. (Chemical Entities of Biological Interest Ontology, CHEBI_53042)
7-Methylguanosine 5'-diphosphate: DCPS
  A guanosine 5'-phosphate that consists of guanosine 5'-diphosphate bearing a 7-methyl substituent and having a negatively charged diphosphate group. (Chemical Entities of Biological Interest Ontology, CHEBI_63729)
3-Carbamoyl-2-phenylpropionic acid: ALDH1A3, ALDH3A1, ALDH3B1, ALDH3B2
  A monocarboxylic acid that has formula C10H11NO4. (Chemical Entities of Biological Interest Ontology, CHEBI_80589)

Collection: HMDB Metabolites of Enzymes
